Relations of Homo sapiens C16orf54 in curated interaction databases, through Pathway Commons

C16orf54 interacts with ANKRD46 (IntAct/BioGRID) [PMID 32296183]; AP2B1 (IntAct) [PMID 35044719]; ATXN3 (IntAct) [PMID 32814053]; CLDN11 (IntAct/BioGRID) [PMID 32296183]; DDR1 (BioGRID) [PMID 33961781]; EFNB1 (IntAct/BioGRID) [PMID 28514442, 33961781]; IFNA17 (IntAct/BioGRID) [PMID 28514442, 33961781]; LHFPL4 (BioGRID) [PMID 33961781]; LPAR3 (IntAct/BioGRID) [PMID 32296183]; PIK3R3 (BioGRID) [PMID 33961781]; PKP4 (IntAct/BioGRID) [PMID 28514442]; PMP22 (IntAct/BioGRID) [PMID 32296183]; RPRM (IntAct/BioGRID) [PMID 32296183]; SEC22A (IntAct/BioGRID) [PMID 32296183]; THEM6 (BioGRID) [PMID 33961781]; TNFSF9 (BioGRID) [PMID 33961781].